Disease: autosomal recessive nonsyndromic hearing loss 59
Species: Homo sapiens
Database: GenCC gene-disease validity submissions
Identifier: MONDO:0012445

Genes (1):
- PJVK (pejvakin): strong (autosomal recessive, Labcorp Genetics (formerly Invitae)) PMID:280836 PMID:16804542; definitive (autosomal recessive, G2P) PMID:16804542 PMID:17301963; strong (autosomal recessive, PanelApp Australia) PMID:16804542 PMID:17373699
